Organism: Homo sapiens
Source: ChEA3 tissue library, lymphatic
Content: genes co-expressed with the factor in samples of this tissue

Co-expressed genes (300):
OAS3, ZNFX1, RSAD2, IFI44, IFI35, USP18, THAP10, VPS26A, ARHGEF33, CLIC1, COPS8, HERC6, LY6E, TNFSF10, STK24P1, OAS2, CD164, PARP9, GBA1, IFITM9P, CHMP5, PRNP, SLC16A3, CEP15, TMEM230,
FRG1EP, RP11-234B24.6, INPP1, C14orf39, RP11-346M5.1, TSPO, RAP1B, UBE2L6, IFIT3, REEP5, SPCS2P4, DDX60, MRPS36P1, SERINC1, PARP4P2, MYL12A, MSANTD4, MAPRE1, HSPE1-MOB4, AZI2, ACTR10, BMS1P16, PFDN1, FUCA2, DUSP6,
SMIM3, STAT1, MAD2L1BP, ISG15, IFIT5, PCMT1, PSME2P2, SNRPB, TMEM9B, S100A11, PIGS, ATP8B4, RIOK3, GOT2P3, STARD3NL, SLC1A5, RP11-599B13.6, MTCO1P24, POGLUT2, HAT1, PSMA1, SNX6, CTC-448F2.3, PIAS3, POPDC1,
S100A10, RIBC2, RP11-79P5.3, RBPJ, RP11-193H5.8, TRIM21, RPA2, RIGI, TCTN3, GBP3, CMPK2, RTN3, TOR1A, PML, CAP1, ELOVL6, ATP5F1EP2, AC010970.2, NAA20, SRI, PLAT, LPAR1, IL1R1, ID2, RHOC,
FAM32A, AAR2, GOLGA8Q, ARL8B, STRAP, PGAM1, INSIG2, FCER1G, ZFR2, MAP4, SPART, CD58, TM9SF1, AP000350.10, KCTD10, MAT2A, AC073465.3, MTND6P3, DENND5A, RP11-500M8.7, KIFAP3, SPATS2L, TXK, VPS37A, NMI,
MINPP1, AP2B1, SLC35B3, IFIT1, PPP1R9A, PRDX3, C14orf119, CMTM6, ARL6, ARL6IP5, UEVLD, SLC61A1, ABITRAM, TES, SH2B3, TEX30, RP11-217O12.1, RPL3P2, DRG1, ELOVL1, PDLIM4, CALHM2, RAB38, FAM120B, SH2D1B,
TSG101, ACOT7, PRH1, NOTCH2, CENPQ, CPNE7, CKLF, JAGN1, MYD88, CATSPER1, CFL1, RP11-512M8.5, CSF2, LAMTOR3, ENTPD1, SH3GLB1, RP11-64K7.1, YWHAQ, SAMHD1, SLC35F6, ATG5, IFITM1, NCOA7, RP11-452D12.1, GOLGA8K,
GAPDHP32, PNP, IFITM2, RP11-109L13.1, KRT81, MAP3K8, S100A4, RORC, QSOX1, ATAD1, SRPX, EEF1A1P15, TCN2, TPM3, LGALS1, RTP4, NCR2, HYCC1, LIF, CDC42, CKLF-CMTM1, UNC93B2, GLO1, PPCDC, CTD-2501B8.5,
EEF1B2P4, PPIAP33, DHFRP1, GAPDHP65, DAZAP2, RP11-745O10.4, RP11-736I10.2, BCL2L2-PABPN1, ACTN4, CCN2, STARD4, SNRPEP2, ATP5F1BP1, PPIAP14, NOD2, RP11-12M9.4, LUZP1, MBOAT7, RPA1, KRT86, DHX35, HEG1, MYL12B, CD63, BTF3L4P2,
BATF3, TXLNA, PTGDR, ACTG1P11, ACTG1P2, RPS20P24, CNBP, MYCBP, NQO1, LINGO4, ARL3, YWHAZ, LDHAP7, ACTBP1, NELFE, VCL, RGS6, TXNDC9, BEND6, FSD1, KB-1396H2.2, HK1, REXO2, GAPDHP74, TSPAN2,
GAPDH, NCSTN, SF3A3P2, EXOC2, RSU1, IFT52, TIMM23, PCGF6, ZFP36L1, RP11-269M20.1, ANO7, LST1, SKP1, SLC35A4, B9D2, RP11-815N9.2, GAPDHP69, RAD21L1, NEFH, RPL24P2, ZNF560, IFNE, SIGLEC7, RIMOC1, EEF1A1P14,
ACTBP7, TNFSF4, PDE6G, TMX1, RP11-509M23.1, SSH1, COPS3, GYG1, LMAN2L, SERPINE1, RP11-686D22.3, XXBAC-BPG32J3.22, OAS1, MPZL2, PSMA3, SLC25A35, FIBCD1, CALCOCO2, SERPINB8, PSME2, PSMB1, RP11-196I18.3, POTEKP, PPIAP1, EIF4A1P4

Transcription factor: PLSCR1 (phospholipid scramblase 1)
